ABarppp
Caenorhabditis elegans, Alliance of Genome Resources curated wild-type expression

embryonic cell

Identifier: WBbt:0006501
Parent terms: is a embryonic cell

Genes expressed here (3):
- elt-6 (Transcription factor elt-6): (Nematoda Life Stage, in situ reporter) PMID:11532911
- egl-18 (Putative transcription factor egl-18): (Nematoda Life Stage, in situ reporter) PMID:11532911
- ceh-13 (Homeobox protein ceh-13): (Nematoda Life Stage, immunohistochemistry) PMID:9334268; (Nematoda Life Stage, immunohistochemistry) PMID:10068646
